# P04384 Gamma aminobutyric acid synthesis

Organism: Mus musculus
Source: miEAA, miRWalk Pathways mature

microRNAs (4):
- mmu-let-7b-5p
- mmu-miR-30e-5p
- mmu-miR-340-5p
- mmu-miR-362-5p
